Phenotype: sclerotome
Species: Danio rerio
Database: ZFIN single-gene phenotypes, by affected structure or process
Description: Portion of somite that gives rise to skeletal elements.
Identifier: ZFA:0001080
Synonyms: sclerotomes
Parent terms: is a anatomical entity; is a portion of tissue
Aspect: zebrafish anatomy

Genes whose perturbation gives this phenotype (7):
- tle3a (TLE family member 3, transcriptional corepressor a): (structure) WT + MO2-tle3a + MO5-tp53 ZDB-PUB-170622-11
- snai2 (snail family zinc finger 2): (decreased amount) AB + MO1-snai2 ZDB-PUB-180913-28
- fbxl18 (F-box and leucine rich repeat protein 18): (structure) WT + MO1-fbxl18 + MO5-tp53 ZDB-PUB-170622-11
- tgfb2 (transforming growth factor, beta 2): (structure) WT + MO2-tgfb2 + MO5-tp53 ZDB-PUB-170622-11
- ptk7a (protein tyrosine kinase 7a): (morphology) ptk7a<hsc9/hsc9> ZDB-PUB-140904-9
- noto (notochord homeobox): (absent) noto<n1/n1> (AB) ZDB-PUB-000824-1
- tbx6 (T-box transcription factor 6): (spatial pattern) tbx6<te314a/te314a> ZDB-PUB-071211-1
